Organism: Mus musculus
Source: miEAA, miRTarBase mature

microRNAs (2):
mmu-miR-125a-5p, mmu-miR-125b-5p

microRNA set: 4632428N05Rik
